TG(20:1(11Z)/22:1(13Z)/20:4(8Z,11Z,14Z,17Z))
Homo sapiens, Harmonizome dataset HMDB Metabolites of Enzymes

Link: http://www.hmdb.ca/metabolites/HMDB50561
Set type: metabolite
Association: protein-metabolite associations by manual literature curation
Measurement: association by literature curation

Genes (34):
- APOA1 (apolipoprotein A1)
- APOA4 (apolipoprotein A4)
- APOA5 (apolipoprotein A5)
- APOB (apolipoprotein B)
- APOC3 (apolipoprotein C3)
- APOE (apolipoprotein E)
- CD36 (CD36 molecule (CD36 blood group))
- CEL (carboxyl ester lipase)
- CES1 (carboxylesterase 1)
- CETP (cholesteryl ester transfer protein)
- CPT1A (carnitine palmitoyltransferase 1A)
- CPT1B (carnitine palmitoyltransferase 1B)
- CPT2 (carnitine palmitoyltransferase 2)
- DGAT1 (diacylglycerol O-acyltransferase 1)
- DGAT2 (diacylglycerol O-acyltransferase 2)
- LIPA (lipase A, lysosomal acid type)
- LIPC (lipase C, hepatic type)
- LIPE (lipase E, hormone sensitive type)
- LIPF (lipase F, gastric type)
- LIPG (lipase G, endothelial type)
- LPL (lipoprotein lipase)
- MGLL (monoglyceride lipase)
- MOGAT1 (monoacylglycerol O-acyltransferase 1)
- MOGAT2 (monoacylglycerol O-acyltransferase 2)
- MOGAT3 (monoacylglycerol O-acyltransferase 3)
- MTTP (microsomal triglyceride transfer protein)
- P4HB (prolyl 4-hydroxylase subunit beta)
- PLB1 (phospholipase B1)
- PNLIP (pancreatic lipase)
- PNLIPRP1 (pancreatic lipase related protein 1)
- PNLIPRP2 (pancreatic lipase related protein 2 (gene/pseudogene))
- PNPLA3 (patatin like domain 3, 1-acylglycerol-3-phosphate O-acyltransferase)
- PNPLA4 (patatin like domain 4, phospholipase and triacylglycerol lipase)
- SLC27A1 (solute carrier family 27 member 1)
